Organism: Homo sapiens
Source: Enrichr library lncHUB lncRNA Co-Expression
Set type: genes whose expression correlates most with the named gene across public RNA-seq samples
Resource: https://amp.pharm.mssm.edu/lnchub/

Genes (100):
- ACTRT2 (actin related protein T2)
- ADAM30 (ADAM metallopeptidase domain 30)
- ADAT2 (adenosine deaminase tRNA specific 2)
- AIG1 (androgen induced 1)
- AMER3 (APC membrane recruitment protein 3)
- ARHGEF18 (Rho/Rac guanine nucleotide exchange factor 18)
- ARID3A (AT-rich interaction domain 3A)
- BORA (BORA aurora kinase A activator)
- C20orf173 (chromosome 20 open reading frame 173)
- CABLES2 (Cdk5 and Abl enzyme substrate 2)
- CAMSAP3 (calmodulin regulated spectrin associated protein family member 3)
- CATSPER4 (cation channel sperm associated 4)
- CCDC154 (coiled-coil domain containing 154)
- CCNYL1 (cyclin Y like 1)
- CCT8L2 (chaperonin containing TCP1 subunit 8 like 2)
- CKAP2 (cytoskeleton associated protein 2)
- CNPY1 (canopy FGF signaling regulator 1)
- COMP (cartilage oligomeric matrix protein)
- CYP2W1 (cytochrome P450 family 2 subfamily W member 1)
- DBX1 (developing brain homeobox 1)
- DEFB116 (defensin beta 116)
- DIS3 (DIS3 exosome endoribonuclease and 3'-5' exoribonuclease)
- DNMT1 (DNA methyltransferase 1)
- EXD1 (exonuclease 3'-5' domain containing 1)
- FBRSL1 (fibrosin like 1)
- FER1L5 (fer-1 like family member 5)
- FOXA2 (forkhead box A2)
- FUCA2 (alpha-L-fucosidase 2)
- FZD5 (frizzled class receptor 5)
- GALNTL5 (polypeptide N-acetylgalactosaminyltransferase like 5)
- GARIN3 (golgi associated RAB2 interactor family member 3)
- GLT6D1 (glycosyltransferase 6 domain containing 1)
- GSTT4 (glutathione S-transferase theta 4)
- IPO7 (importin 7)
- KLF12 (KLF transcription factor 12)
- KRTAP27-1 (keratin associated protein 27-1)
- KRTAP5-5 (keratin associated protein 5-5)
- MAVS (mitochondrial antiviral signaling protein)
- METTL21A (methyltransferase 21A, HSPA lysine)
- MGAT4D (MGAT4 family member D)
- NCOA6 (nuclear receptor coactivator 6)
- NCR3LG1 (natural killer cell cytotoxicity receptor 3 ligand 1)
- NFILZ (NFIL3 like basic leucine zipper)
- NPFF (neuropeptide FF-amide peptide precursor)
- NTN3 (netrin 3)
- OR10G3 (olfactory receptor family 10 subfamily G member 3)
- OR10W1 (olfactory receptor family 10 subfamily W member 1)
- OR2B3 (olfactory receptor family 2 subfamily B member 3)
- OR4C5 (olfactory receptor family 4 subfamily C member 5)
- OR4D5 (olfactory receptor family 4 subfamily D member 5)
- OR4D9 (olfactory receptor family 4 subfamily D member 9)
- OR4K2 (olfactory receptor family 4 subfamily K member 2)
- OR51V1 (olfactory receptor family 51 subfamily V member 1)
- OR6C65 (olfactory receptor family 6 subfamily C member 65)
- OR6C75 (olfactory receptor family 6 subfamily C member 75)
- OR6S1 (olfactory receptor family 6 subfamily S member 1)
- OR7D2 (olfactory receptor family 7 subfamily D member 2)
- OR9Q1 (olfactory receptor family 9 subfamily Q member 1)
- PEG10 (paternally expressed 10)
- PHF14 (PHD finger protein 14)
- PIGT (phosphatidylinositol glycan anchor biosynthesis class T)
- PLAGL1 (PLAG1 like zinc finger 1)
- PNPLA6 (patatin like domain 6, lysophospholipase)
- POU6F2 (POU class 6 homeobox 2)
- PRAMEF18 (PRAME family member 18)
- PROP1 (PROP paired-like homeobox 1)
- PRRT1B (proline rich transmembrane protein 1B)
- PRSS58 (serine protease 58)
- RAB3D (RAB3D, member RAS oncogene family)
- RAVER1 (ribonucleoprotein, PTB binding 1)
- RFX6 (regulatory factor X6)
- SLC19A4P (solute carrier family 19 member 4, pseudogene)
- SLC35G3 (solute carrier family 35 member G3)
- SLC35G4 (solute carrier family 35 member G4)
- SMIM36 (small integral membrane protein 36)
- SOWAHA (sosondowah ankyrin repeat domain family member A)
- SREK1IP1 (SREK1 interacting protein 1)
- SST (somatostatin)
- SUGT1 (SGT1 assembly cochaperone of MIS12 kinetochore complex)
- SYSRN (systirin, meiotic sister chromatid cohesion factor)
- TCP10L2 (t-complex 10 like 2 (pseudogene))
- TCP10L3 (t-complex 10 like 3 (pseudogene))
- TERB1 (telomere repeat binding bouquet formation protein 1)
- TMEM225 (transmembrane protein 225)
- TMPRSS12 (transmembrane serine protease 12)
- TNRC18 (trinucleotide repeat containing 18)
- TRIM75 (tripartite motif containing 75)
- TSPEAR (thrombospondin type laminin G domain and EAR repeats)
- UBE2C (ubiquitin conjugating enzyme E2 C)
- VGF (VGF nerve growth factor inducible)
- VTA1 (vesicle trafficking 1)
- WEE1 (WEE1 G2 checkpoint kinase)
- WFDC10A (WAP four-disulfide core domain 10A)
- XKR7 (XK related 7)
- ZFPM1 (zinc finger protein, FOG family member 1)
- ZIM3 (zinc finger imprinted 3)
- ZMYND8 (zinc finger MYND-type containing 8)
- ZNF335 (zinc finger protein 335)
- ZNF831 (zinc finger protein 831)
- ZSWIM1 (zinc finger SWIM-type containing 1)

Gene set: LINC01746
